lumbar
Homo sapiens, Harmonizome dataset GeneRIF Biological Term Annotations

Set type: biological term
Association: gene-biological term associations from literature-supported statements describing functions of genes
Measurement: association by literature curation

Genes (87):
- IL10 (interleukin 10)
- CCN2 (cellular communication network factor 2)
- MMP3 (matrix metallopeptidase 3)
- LEP (leptin)
- TIMP1 (TIMP metallopeptidase inhibitor 1)
- FGF23 (fibroblast growth factor 23)
- ADAMTS4 (ADAM metallopeptidase with thrombospondin type 1 motif 4)
- HOXD4 (homeobox D4)
- SCN9A (sodium voltage-gated channel alpha subunit 9)
- ESRRA (estrogen related receptor alpha)
- MMP1 (matrix metallopeptidase 1)
- ADIPOQ (adiponectin, C1Q and collagen domain containing)
- FAS (Fas cell surface death receptor)
- VDR (vitamin D receptor)
- IL6 (interleukin 6)
- COMT (catechol-O-methyltransferase)
- ACAN (aggrecan)
- LTF (lactotransferrin)
- SOD1 (superoxide dismutase 1)
- DCC (DCC netrin 1 receptor)
- NGF (nerve growth factor)
- CASP9 (caspase 9)
- LRP5 (LDL receptor related protein 5)
- SFRP4 (secreted frizzled related protein 4)
- BMP2 (bone morphogenetic protein 2)
- ESR1 (estrogen receptor 1)
- GDF5 (growth differentiation factor 5)
- MIR221 (microRNA 221)
- TNF (tumor necrosis factor)
- TGFB1 (transforming growth factor beta 1)
- IGF1R (insulin like growth factor 1 receptor)
- BICD2 (BICD cargo adaptor 2)
- KL (klotho)
- IGF1 (insulin like growth factor 1)
- SPTBN1 (spectrin beta, non-erythrocytic 1)
- BMP4 (bone morphogenetic protein 4)
- HCRT (hypocretin neuropeptide precursor)
- TNFSF11 (TNF superfamily member 11)
- COL1A1 (collagen type I alpha 1 chain)
- LCT (lactase)
- THBS2 (thrombospondin 2)
- RANBP2 (RAN binding protein 2)
- TNFRSF11B (TNF receptor superfamily member 11b)
- BGLAP (bone gamma-carboxyglutamate protein)
- TNFRSF1B (TNF receptor superfamily member 1B)
- COL11A1 (collagen type XI alpha 1 chain)
- MIRLET7I (microRNA let-7i)
- TNFRSF10A (TNF receptor superfamily member 10a)
- NTN1 (netrin 1)
- COL2A1 (collagen type II alpha 1 chain)
- IL1B (interleukin 1 beta)
- IL18 (interleukin 18)
- CALM1 (calmodulin 1)
- AKT3 (AKT serine/threonine kinase 3)
- ADAM17 (ADAM metallopeptidase domain 17)
- SOST (sclerostin)
- IL1RN (interleukin 1 receptor antagonist)
- FASLG (Fas ligand)
- HLA-DQB1 (major histocompatibility complex, class II, DQ beta 1)
- CLEC2D (C-type lectin domain family 2 member D)
- NTRK1 (neurotrophic receptor tyrosine kinase 1)
- MEF2C (myocyte enhancer factor 2C)
- PDGFB (platelet derived growth factor subunit B)
- COL9A2 (collagen type IX alpha 2 chain)
- BCL2 (BCL2 apoptosis regulator)
- KIAA1217 (KIAA1217)
- HLA-DRB1 (major histocompatibility complex, class II, DR beta 1)
- ESR2 (estrogen receptor 2)
- BMP7 (bone morphogenetic protein 7)
- FLNB (filamin B)
- DKK1 (dickkopf Wnt signaling pathway inhibitor 1)
- AKT2 (AKT serine/threonine kinase 2)
- FN1 (fibronectin 1)
- APOE (apolipoprotein E)
- COL9A3 (collagen type IX alpha 3 chain)
- TNFRSF1A (TNF receptor superfamily member 1A)
- CYP3A7 (cytochrome P450 family 3 subfamily A member 7)
- AKT1 (AKT serine/threonine kinase 1)
- MTHFR (methylenetetrahydrofolate reductase)
- PSEN1 (presenilin 1)
- CYP1B1 (cytochrome P450 family 1 subfamily B member 1)
- PPARG (peroxisome proliferator activated receptor gamma)
- COL1A2 (collagen type I alpha 2 chain)
- MMP2 (matrix metallopeptidase 2)
- CILP (cartilage intermediate layer protein)
- GCH1 (GTP cyclohydrolase 1)
- ADAMTS5 (ADAM metallopeptidase with thrombospondin type 1 motif 5)
